# Cancer cell, Kidney, Renal Clear Cell Carcinoma

Organism: Homo sapiens
Source: CellMarker 2.0
Tissue: Kidney
Condition: Renal Clear Cell Carcinoma

Marker genes (3):
- PAX2 (paired box 2): experiment (PMID 34019793)
- CA9 (carbonic anhydrase 9): experiment (PMID 34019793)
- PAX8 (paired box 8): experiment (PMID 34019793)

Cell Ontology: CL:0001064
Papers: Single-cell protein activity analysis identifies recurrence-associated renal tumor macrophages. Cell 2021 (PMID 34019793)
